Disease: melioidosis
Species: Drosophila melanogaster
Database: Alliance of Genome Resources disease annotations
Description: A primary bacterial infectious disease that results in infection, has material basis in Burkholderia pseudomallei, which is transmitted by contact with the contaminated water or soil. The infection has symptom fever, has symptom respiratory distress, has symptom chest pain, and has symptom stomach pain.
Identifier: DOID:5052
Synonyms: acute and fulminating melioidosis; melioidoses; Nightcliff gardener's disease; pseudoglanders; subacute and chronic melioidosis; Whitmore's disease
Parent terms: is a primary bacterial infectious disease; is a Burkholderia Infections
Evidence codes: IEA electronic annotation

Associated genes (3):
- CG43366 (uncharacterized protein): marker via orthology, IEA based on SERPINF1 (Hsa)
- Spn85F (Serpin 85F): marker via orthology, IEA based on SERPINF1 (Hsa)
- pll (pelle): marker via orthology, IEA based on IRAK3 (Hsa)
